# 22RV1_PROSTATE

Organism: Homo sapiens
Source: Harmonizome dataset CCLE Cell Line Proteomics
Set type: cell line
Association: gene-cell line associations by differential expression of genes across cell lines
Measurement: protein expression by mass spectrometry

Prostate Adenocarcinoma cell line (Cancer Cell Line Encyclopedia)

Genes (330):
ARMC8 PRIM1 CCDC102A FABP4 HAUS3 VPS13A ETFRF1 NUDT4 RBMS1 LDAH CDC123 CDKL5 YTHDC2 YAE1 FRYL ATP9A CYBC1 DNAL4 HLA-DRB1 EML5 DESI1 TSPAN10 MSRB3 IGFBP7 TMEM131
LONP2 KRR1 TNS4 COL6A3 PTPN2 CDC7 NEFL FUCA1 GPC1 AFAP1L2 ARL6 MCC OCRL GTF2H5 KPNB1 KCTD13 NHSL1 RREB1 MED1 RAB3IL1 TRAF3 TENM3 BOD1L1 ZFHX4 APOBEC3C
RBPMS2 NDUFS8 SEPTIN10 SLC12A7 NFKBIA DDX1 PI4KAP2 MALT1 LETM1 MVB12B MYH2 PLP2 AP1B1 PLEKHB2 SRPX POLG AURKA STMN1 MSANTD4 UBE3C AGPAT1 CPSF4 SPTLC2 CNDP2 DPF3
SDR16C5 HNRNPH3 GLS DDX19B NUP50 STRN3 ABCB7 FKBPL MGAT2 TFCP2 GGCX FASTKD5 PEX5 PIEZO1 PTPRA GOLM1 YWHAH PSD3 TBC1D2 AFP RAB5A STXBP6 MCUR1 MRPL58 SORBS3
RBMXL1 CYP20A1 UPF2 PEBP1 POLR3A RUFY2 MRPS14 FGD6 FCF1 SAV1 CCSER2 DRG2 UBR4 GOLGA7 CARD10 DHX37 WNK2 MYO1E PRDX4 LY75 ATL1 RPAP3 USP25 MAN2A2 PAXIP1
RBM26 SP100 SYPL1 RTN4 ANKRD39 NCOR1 EXOC3 EPC2 PSMA8 JUP SACS HBG1 COL17A1 SEMA4B GRN XPO4 SFT2D3 LRRFIP1 IKBIP HMGB2 PRUNE1 REST MEA1 SPPL2B BAX
ADAP1 DNAJC24 AP4B1 TSC22D3 TNNI3K ITGB3 NDUFAF1 LRRC14 RNF123 GLOD4 SMAD3 DNAJB1 HSD17B2 TERF2IP DHX57 COXFA4L3 CACTIN FLVCR1 CDA CA5B WDR6 FER SARS2 NUP37 DLG1
PHF3 SMPD4 MELTF APOL2 ARMC9 CDIPT NF1 RAB2A YKT6 POLR1G AIFM2 GOLGA4 PFKFB3 HSPA4 PIAS4 ATG9A SLMAP GSS RAC2 SCAF8 CSNK2A2 ATP5MF-PTCD1 PLEKHG3 FIP1L1 DDX18
GTPBP1 DNAJC12 PEX12 FAM133B SRSF9 OTUD4 EHD1 AP1M2 ABT1 BICDL2 MAPK3 PNPLA4 MID1 MED23 TSPAN4 STAG2 ATAD2B TM9SF1 DGLUCY NUP93 PLAA IFRD2 PLXDC2 MYH7B PFKM
RTKN SH3KBP1 BRD1 KDM4B AP2S1 APBB1IP INTS2 CAMKK1 CNN1 RAB2B TAF6L AHNAK2 MARS2 COPZ2 BPNT1 USP33 UBA52 AHR MRPL50 SMDT1 SMC4 IGF2BP1 UPF1 TMEM120B PIK3C3
ACAP3 ANKRD16 COL1A1 MGAT1 PRPF18 KLC1 SSRP1 TTK IFT54 EIF3G RIPOR1 STAU1 RPL34 ERCC2 IFT20 BIN2 COX4I1 UBQLN1 UBOX5 STS DTD1 G3BP2 XXYLT1 RPS26 OAS3
PIP4P2 ANAPC7 PACS2 INPP5B ACADVL TEFM TTC27 H2AZ2 LGALS9C MED22 PREP ITGB6 ADD1 GIPC1 RAB27A RPL26 RILP HMGA1 MBNL2 CRTAP ABHD11 FAM110A ARPC4 PTPN11 AGO2
TCEA1 SCN11A PLEKHH3 HERC4 HSCB TFE3 GPALPP1 XRCC1 HLCS NCAPD3 NECTIN2 ABCC1 PHIP NACA IKZF2 SEC14L1 IFRD1 KCNK1 KRT79 ERG28 TSLIG3B NANS CMPK2 SRBD1 ELOVL1
ZNF592 DTNA EHMT1 ILF3 THOC1

Link: https://depmap.org/portal/cell_line/22RV1_PROSTATE
